Organism: Homo sapiens
Source: ChEA3 tissue library, osteoblast
Content: genes co-expressed with the factor in samples of this tissue

Co-expressed genes (300):
OR4D6, OR10W1, CGB7, RIMKLA, ARFGEF3, OR52E2, MUC13, PDE4C, APOA4, TFR2, FAM162A, MYOM3, HHLA1, CTB-60B18.17, CSHL1, TPD52, IGLON5, ALOX15B, RHCG, ZP1, IGSF9B, EEF1A2, CFAP20DC, COXFA4L2, ACOT11,
SLC6A4, ATG9B, ADPRHL1, LCE3D, FAM153CP, CD55, GRIN1, RET, PYGM, GJC2, DLK1, CREG2, CDA, TAS1R1, ISM2, FGL2, CA9, DLX4, C2orf72, TREM1, CRLF1, CTB-60B18.15, STAC2, HILPDA, NTS,
RPL23AP87, NDRG1, ATP1A3, RP1-229K20.5, ADSS1, TPBGL, SLAMF9, OR1J4, OFD1P5Y, IL13RA2, KCNA7, FGF11, ADRA2B, TSKS, MT3, PTPRH, IL33, BICDL2, SDAD1P4, RP11-441M10.1, KISS1R, RP11-155G14.5, PFKFB3, GIPR, ADTRP,
SPINT4, MMP10, SPATA31E2P, ENO2, STC1, F3, ENKUR, CASKIN1, CH17-13I23.2, FIBCD1, BMP6, ERO1A, TEK, C1QL1, APLN, GRB14, AQP10, REXO1L6P, SPAG4, DLX3, OSCAR, OR10K2, DMRTB1, CGB2, PLAT,
ANPEP, DNASE1L3, DHRS9, FAM219A, PCOLCE2, CPNE5, CTB-60B18.6, ITPR1, FAM43B, SYNPO, GFRA2, LPO, ZNF541, NIM1K, PLA2G2A, ASCL2, PTPN22, KRT33B, OR5AP2, PPP1R14C, DAW1, RPL17P50, ESYT3, GPR160, LHB,
ANGPTL4, LINC03040, ZPLD1, ZNF395, AC008694.3, PLA2G4D, TCAF2, BRD7P6, PFKFB4, MMP19, SLCO4A1, PGF, CGB3, PAQR9, LLPHP1, RP11-686N4.1, TSPY2, GPR6, VKORC1, CABP5, GPI, NMNAT2, NXPH4, GAS2L2, NTF4,
KCTD11, HLA-J, RGS20, OR11G2, EFNA3, SLC2A5, MXI1, KRT18P56, GGT1, CAMKK1, GAB4, PRKAA2, NPTX1, OR1J2, SYTL3, ALDOC, PROCR, MCHR1, LRRC10B, CTB-60B18.10, MTND2P19, COL22A1, RP11-432I13.6, HLA-G, ALK,
BNIP3, SRD5A3, YPEL1, ICAM5, GABBR2, CRACR2B, WFIKKN1, SCNN1B, GPR157, PNMA2, SLC15A1, PGK1, TMEM70, PAICSP6, CLDN14, STAC, TIMP3, RP11-77P16.3, SLC22A12, RP11-267N12.2, DNER, SPMAP2, C10orf90, CTAGE6, PPP1R3G,
MCF2L, TRPV5, EIF4EP4, NRIP3, RP11-679I18.4, ADGRG1, CTB-60B18.22, C12orf56, ELAPOR1, DDX41, ECEL1, CNOT8, OR1Q1, SYT7, SYTL2, SERPINE1, CCT6P4, LRRC8C, SLC6A8, RP11-61L23.2, RP1-152L7.5, PPP1R3C, TUBA4A, PKP3, AC005178.1,
CTC-523E23.10, OR51A4, OR5AW1P, RP11-161P17.2, SAGE2P, LCN1, ADAMTS20, TESPA1, PNOC, DEPP1, ALOX12B, KRT8P43, S100B, GPR146, MTND2P6, RP11-1217F2.21, PRELP, GYS1, C2orf92, WFDC5, DUX4L16, CERK, STK35, TAF9B, CTA-369K23.1,
MTND5P34, OR7E16P, GPER1, ZNF474, DIO3, CGB8, DARS1, SPMIP7, NOL3, AQP12A, ELL2P4, TAAR2, RP11-63N3.2, CSPG5, KIAA1191, HTR6, GPC5, SLC16A1, RP11-304F15.5, ESR2, RP11-314N2.2, NLRP3P1, HTR5A, PTGS1, RAB20,
IFNE, MZB1, MT1L, ELFN2, ELK1P1, LY6K, ADAM24P, DEFB104B, RP11-483E23.3, RP11-493E3.2, RP11-541H12.1, SMUG1P1, TUBB8P10, HMOX1, RPL6P7, OLFM1, OR2A5, ADGRL4, CTD-2315A10.2, KIR3DL2, OR51V1, POU5F1P2, RP11-589M2.1, STAMBP, AGTR2

Transcription factor: ATF5 (activating transcription factor 5)
